# B cell, Prostate

Organism: Mus musculus
Source: CellMarker 2.0
Tissue: Prostate
Condition: normal

Marker genes (1):
- Cd19 (CD19 antigen): experiment (PMID 35440548)

Cell Ontology: CL:0000236
Papers: TNF is a potential therapeutic target to suppress prostatic inflammation and hyperplasia in autoimmune disease. Nature communications 2022 (PMID 35440548)
